microRNA set: Hyperlipidemia
Species: Homo sapiens
Database: miEAA, MNDR precursor

microRNAs (20):
- hsa-mir-1180
- hsa-mir-122
- hsa-mir-1236
- hsa-mir-1247
- hsa-mir-1287
- hsa-mir-370
- hsa-mir-511
- hsa-mir-545
- hsa-mir-582
- hsa-mir-589
- hsa-mir-600
- hsa-mir-611
- hsa-mir-619
- hsa-mir-627
- hsa-mir-635
- hsa-mir-641
- hsa-mir-654
- hsa-mir-662
- hsa-mir-769
- hsa-mir-935
